sensorineural hearing loss
Caenorhabditis elegans, Alliance of Genome Resources disease annotations

An inner ear disease that is characterized by hearing loss resulting from damage to the cochlea, auditory nerve and/or brainstem.

Identifier: DOID:10003
Synonyms: central hearing loss; cochlear hearing loss; perceptive deafness; perceptive hearing loss; perceptive hearing loss or deafness; sensorineural deafness
Parent terms: is a inner ear disease; is a Hearing Loss
Child terms with annotated genes: Usher syndrome (7); autosomal dominant nonsyndromic deafness (56); autosomal recessive nonsyndromic deafness (57); X-linked nonsyndromic deafness (5); Bjornstad syndrome (1); Athabaskan brainstem dysgenesis syndrome (1); Brown-Vialetto-Van Laere syndrome (2); Townes-Brocks syndrome (1); cortical deafness (8); EAST syndrome (3); MYH-9 related disease (2); Pendred syndrome (2); Griscelli syndrome (2); hypoparathyroidism-deafness-renal disease syndrome (1); combined pituitary hormone deficiency 3 (1); autosomal recessive distal renal tubular acidosis 3 with or without sensorineural hearing loss (3); early-childhood-onset neurodegeneration with retinitis pigmentosa, sensorineural hearing loss, and demyelinating peripheral neuropathy (1); otospondylomegaepiphyseal dysplasia, autosomal recessive (1); autosomal recessive spinocerebellar ataxia 19 (2); Heimler syndrome 1 (1); split hand-foot malformation 1 with sensorineural hearing loss (1); ocular albinism with sensorineural deafness (1); thiamine-responsive megaloblastic anemia syndrome (3); Donnai-Barrow syndrome (1); Bartter disease type 4b (1); Charcot-Marie-Tooth disease type 1E (1); Charcot-Marie-Tooth disease X-linked recessive 4 (1); dilated cardiomyopathy 1J (1); Wolfram syndrome 2 (1); uveal coloboma-cleft lip and palate-intellectual disability (1); histiocytosis-lymphadenopathy plus syndrome (6); craniofacial-deafness-hand syndrome (1); dominant optic atrophy plus syndrome (1); corneal dystrophy-perceptive deafness syndrome (2); DOORS syndrome (1); Ayme-Gripp syndrome (1); aminoglycoside-induced deafness (1); spondyloepiphyseal dysplasia, sensorineural hearing loss, intellectual developmental disorder, and Leber congenital amaurosis (2); Johanson-Blizzard syndrome (1)
Evidence codes: IEA electronic annotation

Associated genes (77):
- aat-1 (Large neutral amino acids transporter small subunit 1): implicated via orthology, IEA based on Slc7a8 (Mmu)
- aat-2 (Amino Acid Transporter): implicated via orthology, IEA based on Slc7a8 (Mmu)
- aat-3 (Large neutral amino acids transporter small subunit 1): implicated via orthology, IEA based on Slc7a8 (Mmu)
- ags-3 (Activator of G protein signaling;TPR_REGION domain-containing protein;Tetratricopeptide repeat protein 28): implicated via orthology, IEA based on GPSM2 (Hsa)
- arr-1 (Beta-arrestin arr-1): implicated via orthology, IEA based on Arr2 (Dme)
- C56G2.15 (N-acetyltransferase domain-containing protein): implicated via orthology, IEA based on NAA80 (Hsa)
- chtl-1 (Choline transporter-like protein 1): implicated via orthology, IEA based on slc44a4 (Dre)
- clh-3 (Chloride channel protein;Chloride channel protein clh-3): implicated via orthology, IEA based on CLCNKA (Hsa)
- ctl-1 (Catalase-2): implicated via orthology, IEA based on CAT (Hsa) | marker via orthology, IEA based on CAT (Hsa); IEA based on Cat (Rno)
- ctl-2 (Peroxisomal catalase 1): implicated via orthology, IEA based on CAT (Hsa) | marker via orthology, IEA based on Cat (Rno); IEA based on CAT (Hsa)
- ctl-3 (Catalase): marker via orthology, IEA based on CAT (Hsa); IEA based on Cat (Rno) | implicated via orthology, IEA based on CAT (Hsa)
- cyk-1 (WAPL domain-containing protein): implicated via orthology, IEA based on DIAPH1 (Hsa)
- eat-6 (Sodium/potassium-transporting ATPase subunit alpha): marker via orthology, IEA based on Atp1a1 (Rno) | implicated via orthology, IEA based on ATP1A3 (Hsa)
- elt-1 (GATA-type domain-containing protein;Transcription factor elt-1): implicated via orthology, IEA based on GATA3 (Hsa)
- eya-1 (Protein phosphatase eya-1): implicated via orthology, IEA based on EYA4 (Hsa)
- F32D1.3 (TPR_REGION domain-containing protein;dolichyl-phosphate-mannose--protein mannosyltransferase): implicated via orthology, IEA based on TMTC2 (Hsa)
- frm-5.1 (FERM domain (Protein4.1-ezrin-radixin-moesin) family;Protein kinase domain-containing protein): implicated via orthology, IEA based on inaD (Dme)
- frm-5.2 (FERM domain (protein4.1-ezrin-radixin-moesin) family): implicated via orthology, IEA based on inaD (Dme)
- gpx-3 (Glutathione peroxidase 3): implicated via orthology, IEA based on GPX3 (Hsa)
- gpx-4 (Glutathione peroxidase): implicated via orthology, IEA based on GPX3 (Hsa)
- gpx-5 (Glutathione peroxidase): implicated via orthology, IEA based on GPX3 (Hsa)
- gst-10 (Glutathione S-transferase P 10;glutathione transferase): implicated via orthology, IEA based on GSTM1 (Hsa)
- gst-23 (Glutathione S-transferase): implicated via orthology, IEA based on GSTM1 (Hsa)
- hsp-1 (Heat shock protein hsp-1): implicated via orthology, IEA based on HSPA1A (Hsa), HSPA1B (Hsa), HSPA1L (Hsa)
- hum-4 (Myosin motor domain-containing protein): implicated via orthology, IEA based on MYO15A (Hsa)
- hum-6 (Unconventional myosin heavy chain 6): implicated via orthology, IEA based on MYO7A (Hsa)
- hum-8 (Myosin motor domain-containing protein): implicated via orthology, IEA based on MYO6 (Hsa)
- iars-2 (isoleucine--tRNA ligase): implicated via orthology, IEA based on IARS2 (Hsa)
- irk-3 (IRK_C domain-containing protein;Inward rectifier potassium channel C-terminal domain-containing protein): marker via orthology, IEA based on Kcnj10 (Rno)
- kqt-1 (Potassium voltage-gated channel subfamily KQT member 5): implicated via orthology, IEA based on KCNQ4 (Hsa)
- let-756 (Protein let-756): implicated via orthology, IEA based on FGF3 (Hsa)
- lgc-36 (Ligand-Gated ion Channel): marker via orthology, IEA based on Gabra1 (Rno)
- lgc-37 (Ligand-Gated ion Channel): marker via orthology, IEA based on Gabra1 (Rno)
- lin-32 (Protein lin-32): implicated via orthology, IEA based on ato (Dme)
- mec-6 (Mechanosensory abnormality protein 6): implicated via orthology, IEA based on PON2 (Hsa)
- metr-1 (putative methionine synthase): implicated via orthology, IEA based on MTR (Hsa)
- mls-1 (T-box transcription factor mls-1): implicated via orthology, IEA based on TBX1 (Hsa)
- mrps-12 (Small ribosomal subunit protein uS12m): implicated via orthology, IEA based on tko (Dme)
- mthf-1 (putative methylenetetrahydrofolate reductase (NADPH)): implicated via orthology, IEA based on MTHFR (Hsa)
- nkb-1 (Sodium/potassium-transporting ATPase subunit beta-1): marker via orthology, IEA based on Atp1b1 (Rno)
- nkb-2 (Sodium/potassium-transporting ATPase subunit beta): marker via orthology, IEA based on Atp1b1 (Rno)
- nkb-3 (Sodium/potassium-transporting ATPase subunit beta;putative sodium/potassium-transporting ATPase subunit beta-3): marker via orthology, IEA based on Atp1b1 (Rno)
- nkcc-1 (Solute carrier family 12 member 1;Solute carrier family 12 member 9): implicated via orthology, IEA based on SLC12A2 (Hsa) | marker via orthology, IEA based on Slc12a2 (Rno)
- nmy-1 (Myosin-11): implicated via orthology, IEA based on MYH14 (Hsa), MYH9 (Hsa); IEA based on MYH9 (Hsa)
- nmy-2 (Myosin-11): implicated via orthology, IEA based on MYH9 (Hsa); IEA based on MYH14 (Hsa), MYH9 (Hsa)
- nobh-1 (RNA-binding protein NOB1): marker via orthology, IEA based on Nob1 (Rno)
- nrfl-1 (Na(+)/H(+) exchange regulatory cofactor-like protein nrfl-1): implicated via orthology, IEA based on nherf1a (Dre)
- pnpt-1 (polyribonucleotide nucleotidyltransferase): implicated via orthology, IEA based on PNPT1 (Hsa)
- poml-1 (PON (paraoxonase) and MEC-6 Like): implicated via orthology, IEA based on PON2 (Hsa)
- poml-2 (Arylesterase): implicated via orthology, IEA based on PON2 (Hsa)
- poml-3 (SMP-30/Gluconolactonase/LRE-like region domain-containing protein): implicated via orthology, IEA based on PON2 (Hsa)
- poml-4 (Arylesterase): implicated via orthology, IEA based on PON2 (Hsa)
- rig-6 (Contactin rig-6): marker via orthology, IEA based on Cntn1 (Rno)
- rnr-2 (Ribonucleoside-diphosphate reductase small chain): implicated via orthology, IEA based on RRM2B (Hsa)
- scav-2 (SCAVenger receptor (CD36 family) related): implicated via orthology, IEA based on santa-maria (Dme)
- scav-3 (Sensory neuron membrane protein 2): implicated via orthology, IEA based on santa-maria (Dme)
- sod-1 (Superoxide dismutase): implicated via orthology, IEA based on SOD1 (Hsa)
- sod-2 (Superoxide dismutase): marker via orthology, IEA based on Sod2 (Rno) | implicated via orthology, IEA based on SOD2 (Hsa)
- sod-3 (Superoxide dismutase): implicated via orthology, IEA based on SOD2 (Hsa) | marker via orthology, IEA based on Sod2 (Rno)
- sod-5 (Superoxide dismutase): implicated via orthology, IEA based on SOD1 (Hsa)
- spe-15 (Myosin VI cargo binding domain-containing protein;Myosin motor domain-containing protein): implicated via orthology, IEA based on MYO6 (Hsa)
- sro-1 (G-protein coupled receptors family 1 profile domain-containing protein): implicated via orthology, IEA based on Rh5 (Dme), Rh6 (Dme)
- srp-2 (Serpin domain-containing protein): implicated via orthology, IEA based on SERPINE1 (Hsa)
- srp-8 (Serpin domain-containing protein): implicated via orthology, IEA based on SERPINE1 (Hsa)
- sulp-7 (SLC26A/SulP transporter domain-containing protein;STAS domain-containing protein): implicated via orthology, IEA based on SLC26A5 (Hsa) | marker via orthology, IEA based on Slc26a5 (Rno)
- sulp-8 (STAS domain-containing protein): implicated via orthology, IEA based on SLC26A5 (Hsa) | marker via orthology, IEA based on Slc26a5 (Rno)
- T01D3.6 (IgGFc-binding protein-like): implicated via orthology, IEA based on TECTA (Hsa)
- tbc-7 (Rab-GAP TBC domain-containing protein;TLDc domain-containing protein): implicated via orthology, IEA based on TBC1D24 (Hsa)
- tmc-1 (Transmembrane channel-like protein 1): implicated via orthology, IEA based on TMC1 (Hsa)
- tmie-1 (Transmembrane inner ear): implicated via orthology, IEA based on TMIE (Hsa)
- try-1 (Peptidase S1 domain-containing protein): implicated via orthology, IEA based on TMPRSS3 (Hsa)
- unc-25 (Glutamate decarboxylase;Glutamate decarboxylase 1): marker via orthology, IEA based on Gad1 (Rno)
- unc-43 (Calcium/calmodulin-dependent protein kinase II association-domain domain-containing protein;Calcium/calmodulin-dependent protein kinase type II): marker via orthology, IEA based on Camk2a (Rno), Camk2b (Rno)
- vps-33.2 (Vacuolar protein sorting-associated protein 33B): implicated via orthology, IEA based on VPS33B (Hsa)
- Y53F4B.12 (Amino acid permease/ SLC12A domain-containing protein): implicated via orthology, IEA based on Slc7a14 (Mmu)
- Y54G2A.18 (Endoplasmic reticulum transmembrane protein): implicated via orthology, IEA based on BCAP31 (Hsa)
- zmp-5 (Peptidase metallopeptidase domain-containing protein): implicated via orthology, IEA based on MMP1 (Hsa)

Further genes annotated to more specific terms (131):
wbp-2, unc-32, unc-86, ent-7, tin-13, bcs-1, act-5, aex-6, vha-5, maf-1, pifk-1B, klc-2, mcm-2, folt-2, exc-4, elmd-1, nars-2, wah-1, eps-8, abts-3, calm-1, spin-1, rft-1, Y67D8C.22, erm-1,
ddp-1, acy-4, plst-1, fer-1, nmat-1, rbc-1, gipc-2, Y37A1A.4, tmem-132, mrp-7, ocr-4, spin-2, vglu-2, abts-1, vep-1, nmat-2, F27C1.11, mca-2, F46F11.1, ent-4, vglu-3, hlh-30, act-1, prx-1, ubr-1,
folt-1, unc-64, lrp-1, F38B6.6, vab-1, fat-7, ceh-34, irk-1, mrp-1, ent-3, spin-4, yap-1, ceh-43, soc-1, C18B2.4, cisd-1, ent-1, thoc-1, mca-3, pax-3, mttu-1, vha-12, let-2, cdc-14, irk-2,
C06C3.3, act-4, ceh-13, sym-2, cam-1, ceh-6, ZK792.4, F11E6.8, lhfp-4, cdh-5, fat-6, act-2, mrp-2, grh-1, maph-1.2, eat-4, hars-1, pde-1, vha-6, ent-2, lim-6, maph-1.1, ceh-33, K09E2.1, trr-1,
folt-3, Y46E12A.3, spe-5, spin-3, clc-5, gipc-1, ocr-2, usp-48, Y62E10A.6, kars-1, ceh-14, abts-2, ocr-1, rft-2, fat-5, nhx-6, col-121, F10G8.8, sem-4, cal-5, osm-9, prps-1, eat-3, sem-5, mca-1,
F44E2.6, ent-5, hum-2, W04G3.5, obr-2, nhx-2
